# Plasmacytoid Dendritic Cell (pDC), blood pelvis

Organism: Homo sapiens
Source: Human Reference Atlas ASCT+B tables
Organ: blood pelvis
References: https://doi.org/10.1111/bjh.14467

Gene markers (3):
- GZMB (granzyme B)
- JCHAIN (joining chain of multimeric IgA and IgM)
- SERPINF1 (serpin family F member 1)

Protein markers (9):
- CD11c-
- CD123+
- CD14-
- CD16-
- CD19-
- CD3-
- CD303+
- CD56-
- HLA-DR+

Located in: Blood
